Gene set: Hypotrichosis
Species: Homo sapiens
Database: Harmonizome dataset DISEASES Text-mining Gene-Disease Association Evidence Scores 2025
Description: A hair disease that is characterized by sparse hair on the scalp resulting from abnormal hair follicle development and has_material_basis in mutations in proteins involved in hair growth, division or proliferation of cells within hair follicles. (Human Disease Ontology, DOID_4535)
Set type: disease
Association: gene-disease associations from automated text-mining of biomedical literature
Measurement: association by text-mining

Genes (1277):
DSG4, SRD5A2, LIPH, CD4, AIRE, KRT15, CD8A, GPT, LPP, SHBG, LPAR6, ERBB2, EDAR, TNF, CSF3, CTNNB1, EDARADD, MBTPS2, IFNG, ALB, FOXN1, AR, TGFB1, INS, EDA,
IL6, DCAF17, POMC, IGF1, ZMPSTE24, FGF7, IL2, KRT14, EGFR, CDH3, WNT10A, CDSN, SHH, IFNA1, KRT86, IL17A, HOXC13, IL1B, BRAF, AKT1, SOX18, CD274, LEF1, CTLA4, KRT83,
CYP3A4, ESR1, KRT71, POC1A, MTOR, TP53, JAK1, KRT74, NUDT15, CRP, IL4, KIT, EDA2R, PRL, SLC39A4, IL10, TCHH, EGF, CYP19A1, PIK3CA, WNT10B, DKK1, IL1A, CD34, FLG,
FOXP3, FGF5, BCL2, BTD, TGM1, FLG2, KRT25, PIK3CD, TRPV3, IFNA2, NUDT10, PIK3CG, COL17A1, KRT1, AMH, GJB6, PIK3CB, FGF10, KRT5, KRT10, RIN2, JAK3, STAT3, KRT75, FGF18,
RBM28, PADI3, IL13, PGR, PTCH1, EBP, TACSTD2, PPARG, DSG1, CDK4, FGF9, FGF2, CYP27B1, PDCD1, NECTIN4, KDR, IL22, CDH15, TRIM21, LMNA, ABCA12, SMO, CD200, FGF8, FGF20,
GJB2, GAPDH, FGF22, IL31, GLI1, FGF3, FGF17, FGF6, GPT2, CASP3, FGF16, FGF4, PTPRC, KRT85, PTH, BMP4, CXCL8, PXDN, PDGFRB, CD19, PXDNL, GNRH1, IFNA17, PPIG, TG,
FGFR1, TYR, JAK2, IFNA6, TGFB2, IFNA4, DSP, SRD5A1, IFNA8, IFNA14, IFNA5, IFNA21, IFNA16, IFNA7, IFNA10, KRT17, IFNA13, IFIH1, TPMT, IL15, ACE, ACTB, RET, APCDD1, TNFRSF10A,
PNPLA1, CCND1, NFKB1, CYP17A1, DLX3, PARP1, PKP1, WNT3A, HGF, ANTXR1, TYK2, KLRK1, KRT81, FGFR2, MSX2, FLT1, KRAS, WRN, CSF2, TMPRSS2, NIPAL4, GSK3B, PDGFRA, CKM, CKMT2,
CKMT1B, IKBKG, IVL, CYP4F22, CKB, UGT1A1, IL5, ST14, CXCL10, FLT4, DSC3, IFNB1, FLT3, UGT1A4, CD28, ALOXE3, UGT1A8, RAG2, SPINK5, PTEN, TAC1, UGT1A7, DSG3, UGT1A6, LSS,
UGT1A10, SNRNP70, STAT1, TPO, NRAS, SOX9, MYC, SLC30A2, ALK, TNFSF13B, BRCA1, RAG1, FN1, CD80, KLK3, IL2RA, IL18, KRT16, LHX2, LEP, NOG, JUN, ELN, CCL2, PTCH2,
TYMS, HLA-DRB1, CDKN2A, F3, IL7, PCNA, FOXI3, ALX4, WNT5A, CD44, FCGR3A, ALOX12B, TNFRSF25, C3, GSDMA, ERBB3, ZDHHC13, MMP9, PIK3C3, SNRPE, MPZL3, CERS3, COL7A1, PECAM1, LGR5,
EPO, TSPEAR, CYP21A2, NCAM1, ACE2, FCGR3B, F2, BAX, CYP24A1, CD86, ATM, AXIN2, ABCB1, CDH1, PTGS2, CDH17, DSC2, ULBP3, DST, DPYD, TLR7, STAT5B, ATP12A, DHFR2, HIF1A,
MAPK3, HDAC9, SRD5A3, LRBA, SRC, SSB, PIK3C2A, IL17F, GLI2, PLEC, ATP4A, PTPN22, TNFRSF8, CYCS, HNF4A, KRT72, PDCD1LG2, ICAM1, HLCS, BRCA2, DHFR, TGM3, FGF13, ABL1, GPX3,
FASLG, GPX2, TGFA, TTC7A, NGF, ADIPOQ, TRPS1, CXCL9, CRH, NTRK1, SUFU, KRT31, GPX8, IFNW1, GJA1, GPX5, ITGAM, MC1R, DHODH, KRT35, FGFR3, ITGAX, GPX7, PORCN, LGR6,
MX1, KITLG, GPX6, RPL21, HRAS, NLRP5, REN, MAP2K1, TLR4, VCAN, FGF23, GATA3, GZMB, HLA-B, INSR, SULT1C3, LRIG1, IGF1R, CD52, CXCR3, RECQL4, ITGA6, TEK, PMEL, MPO,
STAT5A, KRT27, BMP2, FAM111B, SULT1C4, IL2RG, ERBB4, TOP1, CEACAM5, CD68, SULT1B1, IL31RA, DENND1A, MT1E, TERT, BTK, CLDN1, KRT82, NOTCH3, SMAD2, PAX9, HSP90AB1, KLHL24, RAF1, TSLP,
CASP9, CYP11A1, KCNA3, LMNB1, DNAH8, SOX21, CDK2, PLA2G2F, MET, CD40, HLA-DQA1, CYP1A2, HR, IL3, SOX2, CYP2C8, CD27, CXCL12, TLR2, IL7R, TP63, EPS8L3, CASP14, CD40LG, ALPL,
NFKB2, ICMT, GJB4, SELL, H3-4, GLB1, CASP8, LAMA3, H3-5, H3C13, HTRA1, H3C12, H3-3B, IL9, HSP90AA1, POLG, OFD1, CD1E, CD1A, KRT6A, MSX1, PRSS8, HSD3B1, DPP8, LAMB3,
ABCG2, NISCH, CD1D, BMP6, CD1B, B2M, CD1C, CD7, UGT1A9, SCD, ICOS, CD69, NFATC1, SLC39A6, CYP2C9, TOR1A, ODC1, PRTN3, ANXA5, MTHFR, LRP5, MED1, MUC1, TYMP, TLR9,
MMP2, MITF, CD5, KRT6B, SIRT1, GPRC5D, SDR9C7, SST, FOS, GJB3, PAX1, TRPV1, AFP, PRF1, KRT33B, PRKDC, PTGDS, CXCL11, IL4R, EMD, LHCGR, ACTRT1, TRPV6, GORAB, COL18A1,
CDKN1A, THY1, IL33, TNFSF11, GCG, ESR2, CCN2, DOCK8, LGR4, C1orf141, FOXC2, WNT7A, BIRC5, CYP2D6, STAT4, ROS1, DPP4, CYP2C19, TYRP1, PADI1, SRY, PTGDR2, DHRS9, KCNRG, CAMP,
HMGCR, WNT7B, BCL2L1, AGT, KRTAP8-1, CCR7, HSPA4, WNT4, CXCR4, APOH, CCL5, SMAD4, CASP1, ALX3, NOTCH1, KLK5, HLA-A, CYP3A5, MMP1, CCBE1, ERCC2, WLS, AURKA, IHH, C3orf52,
ANKRD42-DT, CXXC5, RARS1, LOX, FSHR, CD38, BDNF, GSDMB, FOLR1, CDK6, IL23R, PJVK, OCA2, IL3RA, UGT2B11, TGFB3, UGT2B7, MMP3, KRTAP19-4, BANF1, UGT2B10, DGAT1, TGM5, LRP6, SLC30A5,
SMAD3, HMOX1, UGT2A2, H2BC21, HPRT1, TACR1, GLI3, CSF1R, CCL3, FGF1, VCAM1, TFRC, BLMH, TBX21, SYK, UGT2B4, CCNL2, SFRP1, LMNB2, CYP2B6, KL, TGM2, POU5F1, UGT1A5, PDILT,
UGT1A3, UGT2B15, RBPJ, CHEK2, THPO, UGT2A3, UGT2B28, RO60, S100A3, ITGB1, RPS6KB1, DSG2, ITGB4, PRR4, DNMT1, CCRL2, FA2H, ENG, FST, PTGFR, AXIN1, CBS, CTSL, HAMP, UGT2B17,
KRT19, TSHR, TLR3, SLC30A4, SOX10, LPAR4, SREBF1, MME, NF1, CCR6, MYD88, DKC1, PPARA, CR2, COL1A1, MAF, CCL20, FCGR2A, CYP2R1, FOXO1, NFKBIA, CCHCR1, NLRP3, CXCL1, IKZF4,
SLC22A14, DPP9, SOX7, ZDHHC2, TRIM33, IFNAR1, BCR, ATP6V0A2, TOP2B, CREB1, MDM2, TMPRSS6, STX17, ERCC1, KRT2, TRAF6, CCL17, IL17RA, KRT24, KRT7, JAG1, AREG, DSC1, DVL1, KLF4,
CD2, CCK, NT5E, SFRP2, CERS4, STAT6, TOP2A, LAMA4, HP, AVP, NFE2L2, PGF, ITGAE, HLA-DQB1, CNFN, AKR1C3, NECTIN1, AXL, PRKACB, RSPO1, PROM1, WNT3, EPCAM, PRKACA, ADA,
AHR, DR1, PRKACG, SUN1, ATP7A, TNFRSF9, ADAM17, TOP1MT, NES, SULT2B1, TCHP, SLC39A13, FOXC1, HDAC1, SLC30A1, RARG, WDR11, PDGFA, SPP1, BCS1L, IDO1, ALPI, EDN1, PARP2, FURIN,
CCR5, CP, BCL2L11, DNTT, ITPA, IL11, IFNK, RUNX2, KRTAP3-3, BMPR1A, CALM3, RCE1, NANOG, SDC1, IRS1, CD207, MLPH, EXOSC10, CALML5, MGMT, FAR2, PC, SLC30A10, ZDHHC17, ALPG,
VWF, CALML3, PTK7, TGM4, CYP1A1, CASR, DCT, ZDHHC21, TP53BP1, SUN2, LTA, CSF1, FOXO3, IL36RN, LCK, GSDMD, SFRP4, RARA, PLG, TNFRSF13C, FCGR2B, PTPN11, LAG3, CD276, GSDME,
CALML6, DCLRE1C, DDC, TINF2, SELE, APOE, CALML4, RAD50, HBEGF, KRT20, PPARGC1A, TNFRSF1A, CAV1, KCNE2, RAET1L, SLC2A4, PRDM1, ALPP, KRT79, REL, KRTAP11-1, CTSB, LYVE1, CCNB1, KRTAP12-1,
BGLAP, KRT34, RUNX1, CRHR1, XIAP, LBR, PSMB11, RB1, LPAR5, EGLN2, BRD4, VEGFC, TRPA1, STK11, CD163, CLEC4C, APP, PLA2G10, CYP27A1, CCL22, PDPN, TNFRSF4, IGF2, FAS, CXCR5,
RHOA, WAS, EIF4EBP1, ANGPT1, CGAS, TNFRSF13B, ACER1, STS, HSD11B2, IL1R1, DCN, CYP26A1, DKK4, LTF, DKK2, ZDHHC8, CHEK1, STAT2, MORC3, PIK3R1, PPARD, MYH14, PDE4A, EZH2, LEMD3,
EIF2AK3, DHRS11, OSM, CDK1, PHLDA1, KRT73, SLC2A1, SOD2, CYP1B1, IL12RB1, DEFB103A, SOX17, CCL4, XDH, VTN, RORA, OR2AT4, KRT84, AURKB, CD33, ITGA3, MAPK8, TRPV5, SLC39A10, COL1A2,
SLC5A6, TSC2, ORM2, GSDMC, KRT37, CD22, CDC42, IDH1, TBX1, IRF4, CYP26B1, CDKN1B, TRPV4, SGK3, IL1RN, AAAS, AK2, IKBKB, IL36A, PLET1, KRTAP7-1, SMAD9, TRH, FOXL2, MIF,
OSMR, PYCR1, CD79A, THBS1, GH1, KISS1, SLC27A4, MB, XRCC6, FGFR4, SNAI1, ZDHHC11, ERVW-1, ORM1, EP300, CDH2, FERMT1, PTPRN, SERPINE1, SLC39A14, ZAP70, ANGPT2, STAR, DHCR7, KLK7,
IGFBP3, ZDHHC15, NSDHL, TSSK2, ASPG, FABP4, CCL27, NR3C1, ERV3-1, ERVFRD-1, CARD9, OR10A7, FKBP1A, IL26, IL17C, PTGS1, TNFRSF10B, CALR, WIF1, MPLKIP, TGFBR2, SPINT1, IKZF1, GNAQ, GSR,
SOAT1, DEFB4A, CISH, TMEFF1, RXRA, CHGA, PLIN1, LPAR1, MEMO1, TNFAIP3, IRF3, BCL6, CARD11, ZNF341, PLA2G2E, SOS1, ENTPD1, OXT, VILL, LAMC2, SLC35A2, KNG1, CHUK, RBP1, S100G,
TH, GAD2, IL6R, SERPINA1, TIMP1, TWIST2, ALDH1A1, CASP7, CCNA2, PERP, PLCD1, RSPO2, PNLIP, NPPB, H6PD, RETNLB, ZDHHC5, BECN1, TGFBR1, CTSS, KRTAP3-1, SLC30A7, CLDN7, TTR, WNT1,
RAD51, DLL4, MBTPS1, IGFBP1, MCL1, PRDX5, KRT9, COL4A2, TLR8, AOX1, HLA-C, KRT40, BMI1, FBN1, RETN, SMAD7, BANF2, NQO1, ZDHHC9, CCNA1, KRT8, EPGN, TFAM, HMGB1, MED4,
MSANTD3-TMEFF1, TERF1, APAF1, PI3, TWIST1, KRTAP4-7, GZMA, FOLH1, IFNL1, FOLR2, PLA2G2D, COMMD3-BMI1, VEGFB, ALX1, CYP11B1, TNFRSF18, MAPK1, SLC30A8, PALB2, SYP, IL19, TJP1, UCP1, NPY, PROX1,
ACKR2, CD81, SLC30A6, GATA2, MEFV, DBI, NKTR, ERCC3, NR3C2, CDX2, CD47, PRKCD, ELOVL3, RELA, CRABP1, PTHLH, LPL, XPR1, CRISP1, CD24, NCOR1, IRAK1, PKP3, KLK6, S100A7,
SHOC2, ARG1, CRABP2, SP100, AKT2, NR1I2, YAP1, ILK, PRR23A, ALMS1, SLCO1B1, ABCC1, CYP2E1, PLA2G2A, HSD17B1, CREBBP, CXCL13, CDA, DUX4, GJC2, XRCC5, ANTXR2, CLEC16A, HSD17B3, GRB2,
BGN, AOC3, NOD2, FASN, SLC5A5, DNMT3A, GTF2H5, LYG2, CYBB, FOXA2, ARAF, CDH5, SLCO6A1, NDUFS4, SLC39A1, ABCC2, KRTAP19-3, MRC1, G6PD, SULT1A1, SCARB1, TBL1X, S1PR1, POC1B, IZUMO1R,
LTBP4, NGFR, KEAP1, FGFRL1, MAPT, SAMHD1, LIPN, COL4A1, IDO2, OPN3, NLRC4, EVC2, MMP7, PGM3, CHD7, TSR2, RELB, ASIP, IL23A, PLA2G3, CARD14, ACHE, EXPH5, LYN, C4A,
MAGEB2, IL2RB, APOB, LDLR, KREMEN1, SLAMF1, HPGDS, HGFAC, NOS3, TNFRSF11B, SLC34A3, SLC19A1, UROD, PKP2, MMUT, TNFSF12, FOLR3, IDH2, FZD1, NR2F2, PLK1, IMPDH2, LGMN, DEAF1, GHRL,
GHRH, CDK9, RNASEH2B, LIG4, MTX2, ITK, AMHR2, GC, ACVR1, GNA12, NPNT, OVOL1, PLCG2, HAVCR2, AP1B1, LCN2, E2F1, TXN, SOCS3, NOTCH4, BICC1, IRAK4, BPIFB1, CLEC7A, KCNH2,
CD36, ATR, ERAS, CCR2, POTEF, AOPEP, ITGB2, HDAC3, KRTAP10-2, CCL11, PF4, CADM1, DHH, GFAP, NLRP1, PITX2, XPA, PHEX, MAOB, LAMP1, TPH1, GAST, SP7, CYLD, ISG15,
NOP10, SLC22A1, EVPL, SPARC, CCL19, JUP, HEY1, RHO, NPM1, COL3A1, CALB2, MAOA, HSPB3, TET2, FBLN5, TNFRSF17, ENO2, PSMD5, PTK2, IFI27, IRF6, NOTCH2, NRG1, TMEM79, ABCC4,
LOC102723407, TRPM8, WNT11, MBP, CSH2, LAMA5, SELP, FOXE1, MCAT, ELANE, MAPK14, RHBDF2, PDGFB, TRAF3IP2, UTP4, H2AX, ITGB6, HLA-DQA2, SYNE2, CSH1, LINC02893, TAC3, IFI44L, IFNAR2, TNFRSF1B,
BMP7, BCHE
